Organism: Caenorhabditis elegans
Source: TransmiR v3, ChIP-seq

Level 1: binding at a predicted promoter (7):
cel-mir-249 cel-mir-354 cel-mir-356a cel-mir-51 cel-mir-52 cel-mir-53 cel-mir-5549

Transcription factor: eor-1 (C2H2-type domain-containing protein;Zinc finger protein)
